Set: abnormal palatal shelf elevation
Species: Mus musculus (genes given as human orthologs)
Database: Harmonizome dataset MPO Gene-Phenotype Associations
Description: any anomaly in the process in which the palatal shelves move from a vertical position in the orofacial cavity to a horizontal apposition above the developing tongue (Mammalian Phenotype Ontology, MP_0009885)
Link: http://www.informatics.jax.org/searches/Phat.cgi?id=MP:0009885
Set type: phenotype
Association: gene-phenotype associations from phenotyping studies of knockout mice
Measurement: association by various assays depending on phenotype

Genes (31):
- CCN2 (cellular communication network factor 2)
- DHRS3 (dehydrogenase/reductase 3)
- DLG1 (discs large MAGUK scaffold protein 1)
- EDNRB (endothelin receptor type B)
- FGF18 (fibroblast growth factor 18)
- FGFR1 (fibroblast growth factor receptor 1)
- FLNA (filamin A)
- FOXF2 (forkhead box F2)
- FUZ (fuzzy planar cell polarity protein)
- GAD1 (glutamate decarboxylase 1)
- GLI2 (GLI family zinc finger 2)
- GSK3B (glycogen synthase kinase 3 beta)
- HAND2 (heart and neural crest derivatives expressed 2)
- HHAT (hedgehog acyltransferase)
- IRF6 (interferon regulatory factor 6)
- JAG2 (jagged canonical Notch ligand 2)
- MNT (MAX network transcriptional repressor)
- PAX9 (paired box 9)
- PDGFC (platelet derived growth factor C)
- PITX1 (paired like homeodomain 1)
- PKDCC (protein kinase domain containing, cytoplasmic)
- PRDM16 (PR/SET domain 16)
- RFNG (RFNG O-fucosylpeptide 3-beta-N-acetylglucosaminyltransferase)
- ROR2 (ROR family WNT receptor 2)
- RSPO2 (R-spondin 2)
- SLC32A1 (solute carrier family 32 member 1)
- SOX5 (SRY-box transcription factor 5)
- TBX10 (T-box transcription factor 10)
- TBX2 (T-box transcription factor 2)
- TCOF1 (treacle ribosome biogenesis factor 1)
- TGFB2 (transforming growth factor beta 2)
